Organism: Homo sapiens
Source: ChEA3 tissue library, skin
Content: genes co-expressed with the factor in samples of this tissue

Co-expressed genes (300):
SNRPCP10, RP11-459D20.1, S100Z, RPL21P120, NICN1, CTAGE7P, ZPLD1, RP11-334E6.2, EIF4BP9, CYCSP35, OR8B5P, CCDC38, RP1-292B18.1, AC073055.2, FAM178B, MYADML, FGF18, RP11-1394O16.1, CHST5, MYOG, RP11-685B14.3, CDRT4, STK33P1, RP5-994D16.11, RP11-43P5.1,
RP11-113I24.1, AC138517.6, CTD-2369P2.10, DCUN1D3, RPGRIP1, AP000350.6, OR2F2, CTD-2206N4.4, CTSLP2, BCDIN3D, CASP6, AC009784.4, ZNF491, FGF8, PAK3, CDK5, COA6, GPR85, RP1-283E3.4, MED28P2, AIPL1, POM121L9P, TIMM50, RP11-93O17.2, RP11-680E19.1,
TOX4, RP4-673D20.6, GAPDHP62, IRX1P1, UBTFL9, HSP90AB7P, CNGB1, AF111168.1, RNASEH2B, HNRNPA1P40, ZSCAN4, NMNAT1P2, DNAH10OS, PPIE, MRPS23, HAGH, RP11-350E12.4, BCRP6, RP11-804M7.2, RP1-296G17.3, RP11-473P24.2, GARIN5A, RP11-644F5.17, PDGFA, BCORP1,
RP11-320L11.2, CYCSP30, ZNF578, RP11-651P23.4, ARL2BPP1, DNM1P46, RP11-655B23.1, RPSAP33, RNF216P1, EIF1P5, MTHFD2P1, DOC2B, SRCIN1, SPATA21, ELAVL3, LANCL3, CCDC158, RP11-455B2.9, CTD-3233P19.7, PTGIR, UQCC1, THOC5, AC109486.1, CFAP107, ZNF807P,
RP11-180P8.5, ZSCAN5A, AC110299.5, OLAH, PPM1N, DSTNP1, HEATR3, AKR1B10P1, PRKN, NOS1AP, KIAA1210, CTD-2245F17.3, RHOXF2B, POLR3K, CTC-470E21.1, SENP2, RP11-551L14.4, RAD52, RPL21P3, MTND3P2, CACNA1E, CEP19, USP9YP27, RPL18AP17, OR8I4P,
REXO1L4P, RAD51C, FGF9, TRMT10B, GARNL3, MTND4LP19, OR52K3P, GPM6BP3, SLC2A4, TGIF2P1, GRIN2B, USP9YP8, RP5-831C21.1, NIPA2P4, XXBAC-BPG299F13.15, CTD-2526L21.2, CNDP1, RP5-1125M8.3, ZNF716, RP11-321E2.12, GRM3, AP4B1, TRAPPC4, RP11-89M20.1, CTC-232P5.4,
NOL4, IGHV3-57, RP11-374I15.1, TPI1P2, ZNF517, ZNF969P, WNT3, MRPL57P6, AC006133.3, ZNF213, FBXO16, CH17-60O17.11, IGHVII-44-2D, IGLC4, GOSR2, RP11-3M1.3, RP11-710E1.1, FUT2, RUNDC3A, UBE2V1, ZNF70, IGHVII-49-1, AC026248.1, AC010141.1, DNM1P30,
GRAMD4P6, CH507-154B10.3, TRPA1, RPL31P53, RAB29, IGHVII-60-1, RP4-800G7.2, RP11-307O1.1, USP17L5, CTC-457E21.10, GPR135, AK6P2, RPL23AP11, CTD-3092A11.3, NDUFB8, PAK5, TSPY15P, RP11-426K3.1, ZNF208, CTD-2579N5.4, LGI1, ANKRD13C-DT, MARVELD3, ERCC4, RPL23AP27,
ASGR1, STRIP2, REXO1L5P, RP11-21I4.4, BLOC1S3, GSTT1, PSME2, RP4-666O22.3, RP13-177J6.4, PGBD4, SP110, TSPY25P, ZNF830, U82695.9, RP11-23J18.1, RRM2P2, IGHV3OR16-7, MT-CO2, RP1-139G21.4, RP11-12A2.1, AC027612.6, OR6N2, VRK3, RBM23, MS4A10,
RP13-492C18.1, TXNL1P1, OR7E97P, EEF1A1P9, LAMTOR5, TMEM258, FAM90A22, IFNA16, AC138517.5, USP9YP19, SULT1A1, COQ5, POLR1C, RP11-654C22.1, TSPY17P, LL22NC03-30E12.11, SEC22A, CDH16, PUDPP3, EFR3B, C16orf54, DHRS1, PSENEN, GS1-466O4.5, COX14,
IGLVVI-22-1, CLUHP2, WDR12, PCDHB1, IGHVII-22-1, ABHD17AP7, RP11-377D9.1, ZNF221, MRPL36, COA4, BNIP1, AC103563.5, PEAK3, TTC38, GEMIN7, CCNYL2, DUTP3, RP11-419L9.1, SCNM1, RP11-817O13.1, MLX, IGHVIII-82, PDCL3, KSR1P1, RP4-614C10.1,
MTND6P1, FAM110B, CACNG2, DPCD, NEK4P3, RP11-552J9.11, USP9YP29, TMEM18, ZFP92, RP11-73B2.3, ACOX2, RP4-800M22.2, ZP3, SIRPB2, EOLA2, RP1-300I2.3, RP11-163O19.3, NOX4, HMGN1P30, RP11-524L6.3, IQCN, RP11-712C7.2, NOP16, IGLVIV-66-1, RBM22P2

Transcription factor: ZNF343 (zinc finger protein 343)
